Organism: Drosophila melanogaster
Source: Gene Ontology annotations
Aspect: molecular function
Evidence codes: IBA biological aspect of ancestor; ISS sequence or structural similarity

Genes annotated directly (1):
- Prosap (prosap): enables, ISS; IBA

GO term: synaptic receptor adaptor activity
The binding activity of a molecule that provides a physical support bridging a synaptic signaling receptor and a downstream signaling molecule.
Identifier: GO:0030160
Parent terms: is a signaling receptor complex adaptor activity
